# PMC3026729__F7

Organism: Homo sapiens
Source: Harmonizome dataset PFOCR Pathway Figure Associations 2024
Set type: pathway
Association: protein-pathway associations extracted from figures in published literature
Measurement: association by literature curation

Defective Tbx2-dependent patterning of the atrioventricular canal myocardium causes accessory pathway formation in mice (Pathway Figure Optical Character Recognition, )

Genes (7):
- SCN5A (sodium voltage-gated channel alpha subunit 5)
- BMP2 (bone morphogenetic protein 2)
- TBX5 (T-box transcription factor 5)
- GATA4 (GATA binding protein 4)
- HCN4 (hyperpolarization activated cyclic nucleotide gated potassium channel 4)
- CACNA1G (calcium voltage-gated channel subunit alpha1 G)
- TBX2 (T-box transcription factor 2)

Study: PMC3026729
Link: https://pfocr.wikipathways.org/figures/PMC3026729__F7.html
